Gene list: Niemann-Pick Disease
Species: Homo sapiens
Database: Harmonizome dataset DisGeNET Gene-Disease Associations
Description: OMIM mapping confirmed by DO. [SN]. (Human Disease Ontology, DOID_14504)
Link: https://www.disgenet.org/browser/0/1/0/C1843366
Set type: disease
Association: gene-disease associations curated from genetic association studies
Measurement: genetic association by data aggregation from genome-wide association and other genetic association studies

Genes (10):
- NEGR1 (neuronal growth regulator 1)
- COL1A1 (collagen type I alpha 1 chain)
- NPC1 (NPC intracellular cholesterol transporter 1)
- SMPD1 (sphingomyelin phosphodiesterase 1)
- TNF (tumor necrosis factor)
- NPC2 (NPC intracellular cholesterol transporter 2)
- GNAS (GNAS complex locus)
- DKC1 (dyskerin pseudouridine synthase 1)
- LDLR (low density lipoprotein receptor)
- ABCA1 (ATP binding cassette subfamily A member 1)
